Organism: Homo sapiens
Source: GenCC gene-disease validity submissions

Genes (1):
- IKBKG (inhibitor of nuclear factor kappa B kinase regulatory subunit gamma): supportive (x-linked, Orphanet)

Disease: anhidrotic ectodermal dysplasia-immunodeficiency-osteopetrosis-lymphedema syndrome
Identifier: MONDO:0010295
